Secondary Malignant Neoplasm Of Bone
Homo sapiens, Harmonizome dataset DisGeNET Gene-Disease Associations

Link: https://www.disgenet.org/browser/0/1/0/C0153690
Set type: disease
Association: gene-disease associations curated from genetic association studies
Measurement: genetic association by data aggregation from genome-wide association and other genetic association studies

Genes (591):
MC1R, DBH, VAMP1, LAMB3, CDH11, ERBB3, CASP3, TNFRSF9, CYP19A1, NKX2-1, SPARC, DEPDC1, KRT20, OPN1LW, SOCS1, TNFSF11, TCF7, SLC52A2, HOXB7, IL1B, SLC16A1, PIK3CA, CNTNAP1, REST, RYR1,
GJA1, B2M, CYP27B1, TGIF2, ST14, CTTN, SELPLG, TNFSF14, IGFBP3, SDCBP, XPO1, CAPS, IBSP, HGF, HSPB3, IFIT3, SMURF1, BDNF, CD274, STIP1, TAFAZZIN, TACR1, RAI2, PPM1A, TOX3,
SELE, SIGMAR1, CD34, SOST, TNFAIP3, FGF2, NRP1, IL6R, ICAM1, SESN2, NRIP1, SEMA4D, NOS3, TFF3, MYCN, MMP1, KRAS, ALB, WWOX, MT-CO2, TNF, HIF1A, FOLH1, CST3, AGFG1,
SGSM3, CDKN2A, TGM2, KLLN, CXCL6, CD22, GTF2I, FSD1L, MOK, ATG5, ALK, AFP, CTSD, MAP3K7, GRN, KLK3, FGF13, BST2, ADAM9, CTSB, MAPK1, ABCG2, ENO2, CEACAM5, PBRM1,
CXCL10, MST1, BSG, KCNK18, ETS1, GTF2IRD1, GLG1, TNFSF10, CXCL14, SOSTDC1, TLR4, EREG, PGR, PSAT1, SOX5, CCR3, FAS, GPNMB, KAT2B, PAG1, ESR1, PRL, TRAF3, API5, VCAN,
SNAI1, ALCAM, BMP10, GDF1, GPRC5A, BIRC2, DLK1, TNFRSF13C, BMP2, CD99, FUT3, MGLL, RPLP2, SDHB, PCBP4, AGER, DLC1, GRAP2, CLEC3B, CXCR2, BRCA1, CNTN1, SSTR4, SMAD3, AHSA1,
DCAF1, CCL7, CXCL5, TNFRSF12A, ATG7, AZGP1, MUC16, IFNB1, CTSK, VEGFA, MARK2, FLT1, ESR2, NR1I2, IKBKB, NTRK3, IL7R, PTK2, WNT11, BMS1, NPNT, PTGS2, GNB3, TEK, FRZB,
LPAR2, PECAM1, ZNF217, BRS3, UCN3, AXL, PLG, HDGF, CCN3, LARP6, STAT3, VTA1, ADAMTS1, KRT13, ARHGEF5, DNMT1, KIT, ORAI1, ELN, IGF1, DCAF6, NME1, ACACA, KLF4, CST6,
DMBT1, PDGFD, AREG, ANGPT2, LIAT1, IFNG, TAT, CREBBP, BGLAP, CYCS, PRTN3, CHAF1A, PPP3CA, LRATD2, NOP53, RNH1, PDLIM3, CRKL, MAP2K5, SPINT2, SRF, ALDH1A1, CDKN1C, ADM, CXCL8,
FOXO1, ITGAV, CMA1, CRIPTO3, TGFBI, ABL1, EIF4E, PMP22, CDH1, NEU3, BCL2, ZNF236, NRAS, BMP7, LRIT1, RPAIN, EZH2, SLPI, CFLAR, SERPINB5, IRF7, ZEB2, CD24, HNF1A, MAP2K7,
MTA1, ENO1, RHOB, VCAM1, SLC52A1, MMP9, CEACAM6, EPCAM, NDRG1, MMP2, PKM, P2RX7, TOP3A, GPR55, PMEPA1, PAM, BRCA2, CREB1, MLPH, AKR1C3, MTTP, CASR, NOTCH3, DAG1, IDO1,
LMNA, RCAN1, TGFB1, DPP4, OPRD1, CCL2, KLK2, VIM, ITGBL1, SMAD4, CXCL12, SHC3, LIFR, LGMN, TM7SF2, PTX3, LOX, SPDYA, CASP9, CAVIN3, FMNL1, GPX1, SMAD5, C5AR1, GDF2,
TGFA, MAPK14, TNFRSF11B, DKK1, FES, PICK1, SMUG1, SMARCA5, NTRK1, LEMD3, PAK4, EDN1, ATRNL1, ASRGL1, TNIP1, COPS3, ACP5, EGF, ITGA2, WDR20, CD82, F2R, MTOR, TMPRSS2, POLDIP2,
SERPINB3, MUC1, XRCC3, MCAM, CRK, MCTS1, SPON2, VDR, CALCRL, DERL2, PDGFRA, EML4, BRMS1, CRIPTO, SH2B1, DOCK4, GADL1, ANGPTL2, JAG1, PTRH1, PIK3CG, FGFR1, CXCR4, SMAD7, NOC2L,
MYC, PDYN, ANGPT1, NACC1, NAT10, F3, MET, THBS2, RAB5A, ITGA4, SPDEF, TYR, NR0B1, RAG2, TRPV1, UCP1, EGFR, PLIN1, LEP, ADGRE5, ATN1, S100A4, ERAL1, IL6, CCN4,
MCL1, FOXF2, TG, SRC, CCL22, BMP6, OCLN, DDR2, EFNA1, AKT1, FSD1, CD68, SREBF2, SERPINE1, SH3BP2, CITED2, RIOX1, TRIM24, SLC39A6, BUB1, RALBP1, TAB2, GRP, RIPK1, DHCR24,
YAP1, DMP1, NOX4, MFAP5, KLK1, ZEB1, ARNT, CSF2, PROS1, CXCR6, EGR4, DPYSL3, ARLN, GRM3, CCR4, MMP3, PTH, AZIN2, TIMP2, GDF15, UGT8, SLC16A3, CHEK1, DPEP1, A2M,
KLK4, CENPF, IGF1R, ADGRE2, DNER, DDR1, PTH1R, IL7, MYB, GLI2, ACP3, HP, HPSE, TBX2, TBX1, HSPB1, FGF23, PRDX2, PGLS, ARHGAP1, MAPK3, PPP1R13L, PPARG, HSPB2, F13A1,
SDC1, L1CAM, AIMP2, ITGB2, NPEPPS, EGR1, NME1-NME2, TERT, MPZ, ANTXR1, PTGES, SLC16A4, CTSL, PGF, ADRA1A, MAZ, RUNX2, PAGR1, LRPPRC, MCF2L2, BRAF, CSTA, RNF19A, FABP4, PTHLH,
PRKDC, RAMP1, APOE, FASN, IL11, WWTR1, SPP1, SST, MTG1, ENPP1, GPR42, SQSTM1, ERBB2, PIK3CD, CD44, KDR, TNFRSF11A, F2RL1, PCDH7, TNN, YBX1, IL24, CTNNB1, FN1, AR,
SOCS2, MED19, SGK1, BAP1, SLC4A9, TWIST2, CXCR3, ADAM17, MAPK7, MMP13, POSTN, DRG1, NR2C2, ATP6V1C1, CD40, HMOX1, CCL20, IL1A, TP53, ROR1, SETDB1, ERG, PITX2, MCM3, MMRN1,
FUS, SOD2, ITGA5, CCN2, FUT6, IL6ST, SMURF2, PROM1, VAV3, MRC2, PLAG1, WNT5A, NOG, ACKR3, PTEN, HLCS, FOXC2, RMC1, ABCC5, DIO3, ADRA2B, EZR, CD59, NOTCH1, OSM,
CCR5, SETD2, EPHB2, JUN, TRIAP1, CHI3L1, SNAI2, FGFR2, ALPP, ATF3, TNC, MAOB, TGFBR1, PSMB9, MAP3K20, PIK3CB, ROS1, TWIST1, ITGAL, XRCC1, TNFRSF1A, LAMP2, ESRRA, MBD2, TRAF6,
PENK, DCN, EDNRA, TACR2, BACH1, BCL9, SATB1, CCL27, TRIM9, TNFRSF6B, FZD8, PSCA, CSF1, SHCBP1, CXCL16, MCAT
